GATOR2 complex
Schizosaccharomyces pombe, Gene Ontology annotations

A multiprotein subcomplex of the GATOR complex that regulates TORC1 signaling by interacting with the Rag GTPase. In human, this complex consists of WDR24, WDR59, MIOS, SEH1L, and SEC13. In S. cerevisiae, this complex is referred to as SEACAT and contains the Sea2p, Sea3p, Sea4p, Seh1p, Sec13p proteins.

Identifier: GO:0061700
Synonyms: SEACAT complex
Parent terms: is a protein-containing complex; part of Seh1-associated complex
Aspect: cellular component
Evidence codes: IBA biological aspect of ancestor; IPI physical interaction

Genes annotated directly (5):
- sea2 (SEACAT complex subunit Sea2): part of, IPI PMID:33534698; IPI with iml1 PMID:33534698; IBA
- sea3 (SEA complex subunit Sea3): part of, IPI PMID:33534698; IPI with iml1 PMID:33534698
- sea4 (GATOR2-SEACAT complex ubiquitin-protein ligase E3 subunit Sea4): part of, IPI PMID:33534698; IPI with iml1 PMID:33534698
- sec13 (GATOR2-SEACAT complex/COPII-coated vesicle component/nuclear pore outer ring WD repeat protein Sec13): part of, IPI PMID:33534698; IPI with iml1 PMID:33534698
- seh1 (GATOR2-SEACAT complex WD repeat subunit Seh1): part of, IPI PMID:33534698; IPI with iml1 PMID:33534698
